Organism: Mus musculus
Source: Mouse Genome Informatics, Mammalian Phenotype annotations of single-gene genotypes

Genes whose perturbation gives this phenotype (96):
- 38dlp: 38dlp/38dlp PMID:15755804
- Adam10 (a disintegrin and metallopeptidase domain 10): Adam10<tm1Psa>/Adam10<tm1Psa> PMID:12354787
- Afdn (afadin, adherens junction formation factor): Afdn<tm1Ytk>/Afdn<tm1Ytk> PMID:10477764
- Aldh1a2 (aldehyde dehydrogenase family 1, subfamily A2): Aldh1a2<tm1Ipc>/Aldh1a2<tm1Ipc> PMID:10192400
- am (amputated): am/am PMID:670324
- Aph1a (aph1 homolog A, gamma secretase subunit): Aph1a<tm1Pcw>/Aph1a<tm1Pcw> PMID:15634781; Aph1a<tm1.1Bdes>/Aph1a<tm1.1Bdes> PMID:15665098
- Cdh5 (cadherin 5): Cdh5<tm1.1Pec>/Cdh5<tm1.1Pec> PMID:10428027; Cdh5<tm1Pec>/Cdh5<tm1Pec> PMID:10428027; Cdh5<tm2Pec>/Cdh5<tm2Pec> PMID:10428027
- Cfl1 (cofilin 1, non-muscle): Cfl1<tm1.2Wit>/Cfl1<tm1.2Wit> PMID:15649475
- Chmp5 (charged multivesicular body protein 5): Chmp5<tm1Gho>/Chmp5<tm1Gho> PMID:16567502
- Crb2 (crumbs family member 2): Crb2<tm1Vlcg>/Crb2<tm1Vlcg> PMID:22072575
- Cyp26a1 (cytochrome P450, family 26, subfamily a, polypeptide 1): Cyp26a1<tm1.1Hmd>/Cyp26a1<tm1.1Hmd> PMID:11157777
- Dact1 (dishevelled-binding antagonist of beta-catenin 1): Dact1<tm1.1Bnrc>/Dact1<tm1.1Bnrc> PMID:19701191
- Ddx11 (DEAD/H box helicase 11): Ddx11<cetus>/Ddx11<cetus> PMID:22678773
- Disp1 (dispatched RND transporter family member 1): Disp1<tm1Pab>/Disp1<tm1Pab> PMID:12372301; Disp1<icb>/Disp1<icb> PMID:15576405
- Dll1 (delta like canonical Notch ligand 1): Dll1<tm1Gos>/Dll1<tm1Gos> PMID:9109488; Dll1<tm1Gos>/Dll1<tm2Gos> PMID:16141228
- Dll3 (delta like canonical Notch ligand 3): Dll3<pu>/Dll3<pu> PMID:9662403; Dll3<tm1Rbe>/Dll3<tm1Rbe> PMID:11923214
- Dmrt2 (doublesex and mab-3 related transcription factor 2): Dmrt2<tm1Rjo>/Dmrt2<tm1Rjo> PMID:16387292
- Dph1 (diphthamide biosynthesis 1): Dph1<tm2Bhr>/Dph1<tm2Bhr> PMID:14744934
- Dvl2 (dishevelled segment polarity protein 2): Dvl2<tm1Awb>/Dvl2<tm1Awb> PMID:12421720
- Dzip1 (DAZ interacting protein 1): Dzip1<tm1.1Blnw>/Dzip1<tm1.1Blnw> PMID:23955340
- Efnb2 (ephrin B2): Efnb2<tm2Sor>/Efnb2<tm2Sor> PMID:17223098
- Enpp2 (ectonucleotide pyrophosphatase/phosphodiesterase 2): Enpp2<tm1.1Vart>/Enpp2<tm1.1Vart> PMID:20079728
- Epb41l5 (erythrocyte membrane protein band 4.1 like 5): Epb41l5<Gt(XC282)Byg>/Epb41l5<lulu> PMID:17507402
- F5 (coagulation factor V): F5<tm1Dgi>/F5<tm1Dgi> PMID:8900278
- Fbxw7 (F-box and WD-40 domain protein 7): Fbxw7<tm1Kin>/Fbxw7<tm1Kin> PMID:14672936
- Fgf3 (fibroblast growth factor 3): Fgf3<tm1Mrc>/Fgf3<tm1Mrc> PMID:8223243
- Fgf8 (fibroblast growth factor 8): Fgf8<tm1Jyhl>/Fgf8<tm1Jyhl> PMID:17507393
- Fgfr1 (fibroblast growth factor receptor 1): Fgfr1<tm3Jrt>/Fgfr1<tm3Jrt> PMID:9694798; Fgfr1<tm3.1Jrt>/Fgfr1<tm3.1Jrt> PMID:9694798; Fgfr1<tm5Jrt>/Fgfr1<tm5Jrt> PMID:9694798; 2 more
- Foxa2 (forkhead box A2): Foxa2<tm1Dnl>/Foxa2<tm1Dnl> PMID:8069910
- Foxf1 (forkhead box F1): Foxf1<tm1Pca>/Foxf1<tm1Pca> PMID:11124112
- Foxo1 (forkhead box O1): Foxo1<tm1.1Dac>/Foxo1<tm1.1Dac> PMID:22055502
- G6pdx (glucose-6-phosphate dehydrogenase X-linked): G6pdx<tm1Luz>/Y PMID:12169625
- Gt(ROSA)26Sor (gene trap ROSA 26, Philippe Soriano): Gt(ROSA)26Sor<tm3(tetO-EGFP,-RNAi:T)Bgh>/Gt(ROSA)26Sor PMID:22995555
- Hand1 (heart and neural crest derivatives expressed 1): Hand1<tm2.1Jcc>/Hand1<tm2.1Jcc> PMID:23911935
- Hes7 (hes family bHLH transcription factor 7): Hes7<tm1Kag>/Hes7<tm1Kag> PMID:11641270; Hes7<tm3.1Dihz>/Hes7<tm3.1Dihz> PMID:22326607; Hes7<tm2.1Ybes>/Hes7<tm2.1Ybes> PMID:25248974
- Hgs (HGF-regulated tyrosine kinase substrate): Hgs<tm1Sor>/Hgs<tm1Sor> PMID:10364163
- Hif1a (hypoxia inducible factor 1, alpha subunit): Hif1a<tm1Rsjo>/Hif1a<tm1Rsjo> PMID:9606183; Hif1a<tm2Rsjo>/Hif1a<tm2Rsjo> PMID:9606183
- Hus1 (HUS1 checkpoint clamp component): Hus1<tm1Led>/Hus1<tm1Led> PMID:10921903; Hus1<tm1.1Rsw>/Hus1<tm1.1Rsw> PMID:15919177
- Ift140 (intraflagellar transport 140): Ift140<cauli>/Ift140<cauli> PMID:24009529
- Kat7 (K(lysine) acetyltransferase 7): Kat7<tm1.2Avo>/Kat7<tm1.2Avo> PMID:21149574
- Kdm2b (lysine (K)-specific demethylase 2B): Kdm2b<Gt(RRT043)Byg>/Kdm2b<Gt(RRT043)Byg> PMID:25848754
- Kif3a (kinesin family member 3A): Kif3a<tm1Noh>/Kif3a<tm1Noh> PMID:10330409
- Kmt2b (lysine (K)-specific methyltransferase 2B): Kmt2b<tm1Afst>/Kmt2b<tm1Afst> PMID:16540515; Kmt2b<tm1.2Afst>/Kmt2b<tm1.2Afst> PMID:16540515
- l4Jus2: l4Jus2/l4Jus2 PMID:16466971
- Lemd2 (LEM domain containing 2): Lemd2<Gt(DD0639)Wtsi>/Lemd2<Gt(DD0639)Wtsi> PMID:25790465
- Lfng (LFNG O-fucosylpeptide 3-beta-N-acetylglucosaminyltransferase): Lfng<tm1Seco>/Lfng<tm1Seco> PMID:18234727; Lfng<tm1.2Egan>/Lfng<tm1.2Egan> PMID:19897741; Lfng<tm1Rjo>/Lfng<tm1Rjo> PMID:19956724
- Lrp6 (low density lipoprotein receptor-related protein 6): Lrp6<Cd>/Lrp6<Cd> PMID:16126904
- Med12 (mediator complex subunit 12): Med12<tm1Hsch>/Y PMID:20630950
- Mesp2 (mesoderm posterior 2): Mesp2<tm1Ysa>/Mesp2<tm1Ysa> PMID:11973278; Mesp2<tm4Ysa>/Mesp2<tm4Ysa> PMID:10932180; Mesp2<tm7(mespb)Ysa>/Mesp2<tm7(mespb)Ysa> PMID:11973278; 7 more
- Mirc5: Mirc5<tm1Jae>/Mirc5<tm1Jae> PMID:21844366
- Mixl1 (Mix paired-like homeobox): Mixl1<tm1Robb>/Mixl1<tm1Robb> PMID:12117810; Mixl1<tm1.1Robb>/Mixl1<tm1.1Robb> PMID:12117810
- Mv (malformed vertebrae): Mv/Mv PMID:1180391
- Myf5 (myogenic factor 5): Myf5<tm1Jae>/Myf5<tm1Jae> PMID:1423602
- Myf6 (myogenic factor 6): Myf6<tm1Thbr>/Myf6<tm1Thbr> PMID:7720708
- Nckap1 (NCK-associated protein 1): Nckap1<Gt(XE068)Byg>/Nckap1<Gt(XE068)Byg> PMID:16831833; Nckap1<Gt(XE133)Byg>/Nckap1<Gt(XE133)Byg> PMID:16831833
- Ncstn (nicastrin): Ncstn<tm1Jli>/Ncstn<tm1Jli> PMID:12815056; Ncstn<tm1Rroz>/Ncstn<tm1Rroz> PMID:16626651
- Nkx2-5 (NK2 homeobox 5): Nkx2-5<tm1Wehi>/Nkx2-5<tm1Wehi> PMID:7628699
- Nog (noggin): Nog<tm1Amc>/Nog<tm1Amc> PMID:9585504; Nog<tm1Amc>/Nog<tm1Amc> PMID:16712836
- Notch1 (notch 1): Notch1<tm1Con>/Notch1<tm1Con> PMID:10879540; Notch1<tm1Rko>/Notch1<tm1Rko> PMID:10879540
- Noto (notochord homeobox): Noto<tc>/Noto<tc> PMID:13837681
- Nup133 (nucleoporin 133): Nup133<mermaid>/Nup133<mermaid> PMID:18539113
- Otx2 (orthodenticle homeobox 2): Otx2<tm1Pas>/Otx2<tm1Pas> PMID:7588062
- Pabir1 (PP2A A alpha (PPP2R1A) and B55A (PPP2R2A) interacting phosphatase regulator 1): Pabir1<em2Yhua>/Pabir1<+> PMID:36715298
- Pax3 (paired box 3): Pax3<tm1Buck>/Pax3<tm1Buck> PMID:14665670; Pax3<tm1Buck>/Pax3<tm1Buck> PMID:16720875; Pax3<tm6.1(Pax8)Buck>/Pax3<tm6.1(Pax8)Buck> PMID:21512107
- Pgp (phosphoglycolate phosphatase): Pgp<tm1.2Ango>/Pgp<tm1.2Ango> PMID:27731369
- Pik3ca (phosphatidylinositol-4,5-bisphosphate 3-kinase catalytic subunit alpha): Pik3ca<tm1Nbm>/Pik3ca<tm1Nbm> PMID:10196176
- Pkn2 (protein kinase N2): Pkn2<tm1a(KOMP)Wtsi>/Pkn2<tm1a(KOMP)Wtsi> PMID:26774483
- Pofut1 (protein O-fucosyltransferase 1): Pofut1<tm1.1Ysa>/Pofut1<tm1.1Ysa> PMID:18547789; Pofut1<cax>/Pofut1<cax> PMID:19161597
- Pten (phosphatase and tensin homolog): Pten<tm1Mak>/Pten<tm1Mak> PMID:9799734
- Ptk2 (PTK2 protein tyrosine kinase 2): Ptk2<tm1Imeg>/Ptk2<tm1Imeg> PMID:7478517
- Ptpn12 (protein tyrosine phosphatase, non-receptor type 12): Ptpn12<tm1Mtr>/Ptpn12<tm1Mtr> PMID:17070019
- Raf1 (Raf1 proto-oncogene, serine/threonine kinase): Raf1<tm1Ulb>/Raf1<tm1Ulb> PMID:11296227
- Rere (arginine glutamic acid dipeptide (RE) repeats): Rere<om>/Rere<om> PMID:14645126; Rere<om>/Rere<Gt(PTO26)1Byg> PMID:14645126
- Rest (RE1-silencing transcription factor): Rest<tm1And>/Rest<tm1And> PMID:9771705
- rh (rachiterata): rh/rh PMID:4450600
- Ror2 (receptor tyrosine kinase-like orphan receptor 2): Ror2<tm1Ymi>/Ror2<tm1Ymi> PMID:14745966
- Rttn (rotatin): Rttn<Gt(pGT1.8geo)7Pgr>/Rttn<Gt(pGT1.8geo)7Pgr> PMID:11900971
- Sema3e (sema domain, immunoglobulin domain (Ig), short basic domain, secreted, (semaphorin) 3E): Sema3e<tm1Ddg>/Sema3e<tm1Ddg> PMID:15550623
- Serpinh1 (serine (or cysteine) peptidase inhibitor, clade H, member 1): Serpinh1<tm1Kzn>/Serpinh1<tm1Kzn> PMID:10995453
- Setd5 (SET domain containing 5): Setd5<tm1.1Mgn>/Setd5<tm1.1Mgn> PMID:27864380
- Ssbp3 (single-stranded DNA binding protein 3): Ssbp3<Tg(SOD1)1Hssk>/Ssbp3<Tg(SOD1)1Hssk> PMID:15857913
- Stk11 (serine/threonine kinase 11): Stk11<tm1Tpm>/Stk11<tm1Tpm> PMID:11509733; Stk11<tm2.1Tpm>/Stk11<tm2.1Tpm> PMID:11509733
- Strap (serine/threonine kinase receptor associated protein): Strap<Gt(ROSA)71Sor>/Strap<Gt(ROSA)71Sor> PMID:14981515
- Sufu (SUFU negative regulator of hedgehog signaling): Sufu<tm1Aeb>/Sufu<tm1Aeb> PMID:16155214
- Supt20 (SPT20 SAGA complex component): Supt20<drey>/Supt20<drey> PMID:16751104
- T (brachyury, T-box transcription factor T): T/T; T<Tg(MT2A-Myc)137Misu>/T<Tg(MT2A-Myc)137Misu> PMID:10723731
- Tbx6 (T-box 6): Tbx6<rv>/Tbx6<rv> PMID:4073528
- Tfam (transcription factor A, mitochondrial): Tfam<tm1.1Lrsn>/Tfam<tm1.1Lrsn> PMID:9500544
- Ttn (titin): Ttn<shru>/Ttn<shru> PMID:15136139
- Vangl2 (VANGL planar cell polarity 2): Vangl2<Lp>/Vangl2<Lp> PMID:9545534
- Wasf2 (WASP family, member 2): Wasf2<tm1Fwa>/Wasf2<tm1Fwa> PMID:12853475
- Wdr19 (WD repeat domain 19): Wdr19<twto>/Wdr19<twto> PMID:22228095
- Wnt3a (WNT family member 3A): Wnt3a<tm1Amc>/Wnt3a<tm1Amc> PMID:8595882; Wnt3a<vt>/Wnt3a<vt> PMID:8595882; Wnt3a<tm1Amc>/Wnt3a<vt> PMID:8595882
- Zeb2 (zinc finger E-box binding homeobox 2): Zeb2<tm1.2Yhi>/Zeb2<tm1.2Yhi> PMID:16127714
- Zfp568 (zinc finger protein 568): Zfp568<chato>/Zfp568<chato> PMID:18701545
- Zic3 (zinc finger protein of the cerebellum 3): Zic3<tm1Bca>/Zic3<tm1Bca> PMID:16397896; Zic3<tm1Bca>/Y PMID:16397896

Further genes annotated to more specific terms (123):
Aifm1, Akap17b, Alg10, Amn, Ankmy2, Arpc5, Atp1b1, Atp1b3, Bcas3, Bcor, Brca1, Cdh2, Chrd, Cripto, Ctbp2, Cubn, Cyfip1, Daxx, Dctn1, Dhx30, Dnmt1, Ehmt1, Elof1, Eng, Ep300,
Flnc, Fn1, Folr1, Foxc2, Foxh1, Furin, Gcsh, Glmn, Hacd2, Hand2, Has2, Hira, Hsd17b12, Huwe1, Ift54, Isyna1, Itga5, Itgb1, Kat2a, Kdm6a, Krit1, Ldb1, Lefty2, Lipt2, Lmo2,
Map4k4, Mdm4, Mecom, Mef2c, Mesp1, Mgat1, Mib1, Msgn1, Mthfd1, Nodal, Nr2f2, Nr6a1, Nrarp, nt, Opa1, Pagr1a, Pak2, Palb2, Paxip1, Pbx1, Pdgfra, Pdhb, Pdpk1, Pigq, Plk4,
Plpp3, Poglut1, Prkar1a, Prkci, Psen1, Ptk7, Ptpn11, Pxn, Qki, Rac1, Rad17, Rad9a, Rad9b, Rasa1, Rbl2, Rbm3, Rdh10, Rev3l, Rf, Ripply2, Rnaseh2b, Rpl10a, Rrn3, Sass6, Scx,
Sfr1, Shh, Slc30a9, Slc34a2, Sumo2, Tacc3, Tal1, Tbx18, Tbx20, Tcf15, Tcf7l1, Tenm4, Tgds, Tmed2, Tmem70, Txnrd1, Vcan, Vcl, Vps26a, Vrtn, Wdr35, Wnt5a, Zmym2

Phenotype: abnormal somite development
any anomaly in the formation of mesodermal clusters that are arranged segmentally along the anterior posterior axis of an embryo; somites are transient structures - balls or blocks of paraxial mesoderm cells with an epithelial outer layer and a mesenchymal cell core - that emerge sequentially through a mesenchymal-to-epithelial transition (MET) from the morphologically unpatterned presomitic mesoderm; they give rise to the metameric anatomy of the vertebral column itself, and the associated skin, muscle and tendons
Identifier: MP:0001688
Synonyms: abnormal metablastic segment development; abnormal somite formation; abnormal somite segmentation; abnormal somitogenesis
Parent terms: is a abnormal embryonic tissue morphology
Child terms with annotated genes: abnormal somite shape (56); delayed somite formation (16); abnormal somite size (36); abnormal dorsal-ventral polarity of the somites (11); abnormal left-right axis symmetry of the somites (6); abnormal rostral-caudal patterning of the somites (9); impaired somite development (98); fused somites (11); increased somite number (3); abnormal somite segmentation clock (3); abnormal somite border morphology (6)
